Organism: Mus musculus
Source: MSigDB 2026.2.Mm, Mammalian Phenotype Ontology

Members (30):
Ak7, Cby1, Cc2d2a, Cfap43, Cfap54, Crb3, Dnaaf11, Dnaaf5, Dnah5, Dnah9, Dnai1, Drc1, Foxj1, Gmnc, Hoatz, Hydin, Kif19a, Lrrc56, Mns1, Odad2, Rpl10a, Scgb3a1, Scgb3a2, Spag17, Tekt2,
Ttll1, Tubb4b, Ulk4, Wfdc2, Zmynd10

Gene list: MP_ABNORMAL_RESPIRATORY_MOTILE_CILIUM_MORPHOLOGY
any structural anomaly of the multiple epithelial tiny, motile hair-like projections, which have a variable arrangement of axonemal microtubules, contains molecular motors, and beat with a characteristic whip-like pattern that promote transport of fluids and other cells across the epithelium of the respiratory tract
Exact source: MP:0011050
